# Liver stem cell, Fetal liver

Organism: Homo sapiens
Source: CellMarker 2.0
Tissue: Fetal liver
Condition: normal

Marker genes (6):
- Alkaline phosphatase: experiment (PMID 16026547)
- HLA class I: experiment (PMID 16026547)
- HLA class II: experiment (PMID 16026547)
- ITGB1 (integrin subunit beta 1): reported as CD29; experiment (PMID 16026547)
- NOTCH3 (notch receptor 3): experiment (PMID 22680933)
- THY1 (Thy-1 cell surface antigen): experiment (PMID 16769813)

Cell Ontology: CL:0002195
Papers: Characterization of cells in the developing human liver. Differentiation; research in biological diversity 2005 (PMID 16026547) | Hepatic progenitor cells in human fetal liver express the oval cell marker Thy-1. American journal of physiology. Gastrointestinal and liver physiology 2006 (PMID 16769813) | Notch is the key factor in the process of fetal liver stem/progenitor cells differentiation into hepatocytes. Development, growth & differentiation 2012 (PMID 22680933)
